mRNA CDS binding
Canis lupus familiaris, Gene Ontology annotations

Binding to an mRNA molecule coding sequence (CDS).

Identifier: GO:1990715
Synonyms: mRNA coding region binding; mRNA coding sequence binding
Parent terms: is a mRNA binding
Aspect: molecular function
Evidence codes: IBA biological aspect of ancestor; IEA electronic annotation

Genes annotated directly (2):
- UNK (unk zinc finger): enables, IEA; IBA
- PRRC2A (proline rich coiled-coil 2A): enables, IEA
